Organism: Homo sapiens
Source: Probes & Drugs

Targets (5):
- PIK3CD (phosphatidylinositol-4,5-bisphosphate 3-kinase catalytic subunit delta): biochemical pActivity 8.1
- MTOR (mechanistic target of rapamycin kinase): biochemical pActivity 4.5
- PIK3CB (phosphatidylinositol-4,5-bisphosphate 3-kinase catalytic subunit beta): biochemical pActivity 8.94; cellular pActivity 7.11
- PIK3CG (phosphatidylinositol-4,5-bisphosphate 3-kinase catalytic subunit gamma): biochemical pActivity 6.0
- PIK3CA (phosphatidylinositol-4,5-bisphosphate 3-kinase catalytic subunit alpha): biochemical pActivity 5.7

Compound: PD084151
